EZH2-22144423-EOC-HUMAN
Homo sapiens, Harmonizome dataset ChEA Transcription Factor Binding Site Profiles

Study: PMID:22144423
Set type: transcription factor binding site profile
Association: gene-transcription factor binding site profile associations from low-throughput or high-throughput transcription factor functional studies
Measurement: association by data aggregation

Genes (39):
- CACNA1B (calcium voltage-gated channel subunit alpha1 B)
- GRIK4 (glutamate ionotropic receptor kainate type subunit 4)
- PRKCB (protein kinase C beta)
- CHST8 (carbohydrate sulfotransferase 8)
- CACNG2 (calcium voltage-gated channel auxiliary subunit gamma 2)
- RBFOX3 (RNA binding fox-1 homolog 3)
- MYOM2 (myomesin 2)
- DNAH8 (dynein axonemal heavy chain 8)
- PRDM16 (PR/SET domain 16)
- ADGRD1 (adhesion G protein-coupled receptor D1)
- PAX5 (paired box 5)
- SDK2 (sidekick cell adhesion molecule 2)
- ENTHD1 (ENTH domain containing 1)
- ARHGAP4 (Rho GTPase activating protein 4)
- KIF26B (kinesin family member 26B)
- GPM6B (glycoprotein M6B)
- GRIK3 (glutamate ionotropic receptor kainate type subunit 3)
- GABBR2 (gamma-aminobutyric acid type B receptor subunit 2)
- ZNF536 (zinc finger protein 536)
- EBF2 (EBF transcription factor 2)
- PHF21B (PHD finger protein 21B)
- KALRN (kalirin RhoGEF kinase)
- PEBP4 (phosphatidylethanolamine binding protein 4)
- SLIT3 (slit guidance ligand 3)
- PLXNA4 (plexin A4)
- KCNIP1 (potassium voltage-gated channel interacting protein 1)
- NLRP4 (NLR family pyrin domain containing 4)
- PKNOX2 (PBX/knotted 1 homeobox 2)
- TSPEAR (thrombospondin type laminin G domain and EAR repeats)
- PAX7 (paired box 7)
- CAMTA1 (calmodulin binding transcription activator 1)
- ZBTB16 (zinc finger and BTB domain containing 16)
- KCNQ1 (potassium voltage-gated channel subfamily Q member 1)
- NLRP11 (NLR family pyrin domain containing 11)
- TAFA5 (TAFA chemokine like family member 5)
- CDH4 (cadherin 4)
- NLRP5 (NLR family pyrin domain containing 5)
- ITGA8 (integrin subunit alpha 8)
- KCNJ6 (potassium inwardly rectifying channel subfamily J member 6)
